Organism: Rattus norvegicus
Source: PathWhiz, Enrichment Map gene sets
Note: members projected from human orthologs

Genes (27):
- Adra1a (adrenoceptor alpha 1A)
- Atp1a1 (ATPase Na+/K+ transporting subunit alpha 1)
- Atp1a2 (ATPase Na+/K+ transporting subunit alpha 2)
- Atp1a3 (ATPase Na+/K+ transporting subunit alpha 3)
- Atp1a4 (ATPase Na+/K+ transporting subunit alpha 4)
- Atp1b1 (ATPase Na+/K+ transporting subunit beta 1)
- Atp1b2 (ATPase Na+/K+ transporting subunit beta 2)
- Atp1b3 (ATPase Na+/K+ transporting subunit beta 3)
- Cacna1a (calcium voltage-gated channel subunit alpha1 A)
- Cacna2d2 (calcium voltage-gated channel auxiliary subunit alpha2delta 2)
- Cacnb1 (calcium voltage-gated channel auxiliary subunit beta 1)
- Chrna4 (cholinergic receptor nicotinic alpha 4 subunit)
- Chrnb2 (cholinergic receptor nicotinic beta 2 subunit)
- Drd1 (dopamine receptor D1)
- Fxyd2 (FXYD domain-containing ion transport regulator 2)
- Grin1 (glutamate ionotropic receptor NMDA type subunit 1)
- Grin2a (glutamate ionotropic receptor NMDA type subunit 2A)
- Htr1a (5-hydroxytryptamine receptor 1A)
- Kcnd2 (potassium voltage-gated channel subfamily D member 2)
- Oprm1 (opioid receptor, mu 1)
- Pcsk2 (proprotein convertase subtilisin/kexin type 2)
- Pomc (proopiomelanocortin)
- Scn10a (sodium voltage-gated channel alpha subunit 10)
- Scn1b (sodium voltage-gated channel beta subunit 1)
- Slc6a2 (solute carrier family 6 member 2)
- Slc6a3 (solute carrier family 6 member 3)
- Slc6a4 (solute carrier family 6 member 4)

Pathway: Dezocine Action Pathway
Identifier: PW000653
